Organism: Sus scrofa
Source: Gene Ontology annotations
Aspect: biological process
Evidence codes: IEA electronic annotation

Genes annotated directly (2):
- PKD1 (polycystin 1, transient receptor potential channel interacting): involved in, IEA
- WNT11 (Wnt family member 11): involved in, IEA

Further genes annotated to more specific terms (1):
OSR1

GO term: mesonephric duct development
The process whose specific outcome is the progression of a mesonephric duct over time, from its initial formation to a mature structure. A mesonephric duct is a tube drains the mesonephros.
Identifier: GO:0072177
Synonyms: Wolffian duct development
Parent terms: is a mesonephric tubule development; is a nephric duct development
Child terms with annotated genes: mesonephric duct morphogenesis (1)
